microRNA set: heme A biosynthetic process (GO:0006784)
Species: Homo sapiens
Database: miEAA, GO Annotations indirect mature

microRNAs (92):
- hsa-miR-371b-3p
- hsa-miR-448
- hsa-miR-6846-5p
- hsa-miR-519e-3p
- hsa-miR-4676-5p
- hsa-miR-4488
- hsa-miR-6864-5p
- hsa-miR-4447
- hsa-miR-3666
- hsa-miR-6073
- hsa-miR-6762-5p
- hsa-miR-3179
- hsa-miR-520b-3p
- hsa-miR-6827-5p
- hsa-miR-1343-5p
- hsa-miR-5100
- hsa-miR-4664-5p
- hsa-miR-19a-3p
- hsa-miR-520a-5p
- hsa-miR-519b-3p
- hsa-miR-939-5p
- hsa-miR-302b-3p
- hsa-miR-592
- hsa-miR-8062
- hsa-miR-520e-3p
- hsa-miR-130b-3p
- hsa-miR-454-3p
- hsa-miR-6890-5p
- hsa-miR-6845-5p
- hsa-miR-4257
- hsa-miR-302c-3p
- hsa-miR-6747-5p
- hsa-miR-6819-5p
- hsa-miR-519c-3p
- hsa-miR-4710
- hsa-miR-4651
- hsa-miR-4764-5p
- hsa-let-7e-5p
- hsa-miR-4717-3p
- hsa-miR-373-3p
- hsa-miR-199b-3p
- hsa-miR-302e
- hsa-miR-1237-5p
- hsa-miR-7515
- hsa-miR-608
- hsa-miR-130a-3p
- hsa-miR-4295
- hsa-miR-519a-3p
- hsa-miR-4697-5p
- hsa-miR-301b-3p
- hsa-miR-371a-3p
- hsa-miR-199a-3p
- hsa-miR-1180-5p
- hsa-miR-199b-5p
- hsa-miR-3942-3p
- hsa-miR-525-5p
- hsa-miR-4480
- hsa-miR-508-5p
- hsa-miR-7855-5p
- hsa-miR-4640-5p
- hsa-miR-597-5p
- hsa-miR-6848-5p
- hsa-miR-432-3p
- hsa-miR-4726-5p
- hsa-miR-144-3p
- hsa-miR-218-5p
- hsa-miR-302a-3p
- hsa-miR-4506
- hsa-miR-515-3p
- hsa-miR-6812-5p
- hsa-miR-199a-5p
- hsa-miR-509-3p
- hsa-miR-575
- hsa-miR-6737-5p
- hsa-miR-3129-5p
- hsa-miR-4267
- hsa-miR-33b-3p
- hsa-miR-505-5p
- hsa-miR-520a-3p
- hsa-miR-153-3p
- hsa-miR-520d-3p
- hsa-miR-205-3p
- hsa-miR-302d-3p
- hsa-miR-98-5p
- hsa-miR-301a-3p
- hsa-miR-101-3p
- hsa-miR-4472
- hsa-miR-7114-3p
- hsa-miR-520c-3p
- hsa-miR-342-5p
- hsa-miR-372-3p
- hsa-miR-19b-3p
